Organism: Homo sapiens
Source: ChEA3 tissue library, pancreas
Content: genes co-expressed with the factor in samples of this tissue

Co-expressed genes (300):
RPA2P2, RP11-192N10.2, YBX1P9, AC009238.6, RP11-567B20.2, RP11-278L15.7, RP11-158C21.3, RP11-276H19.4, RP5-1100H13.3, HIGD1AP10, TPRKBP1, PDHA2, UBTFL3, SLC4A1APP1, KRTAP4-8, RPL36AP10, AC073465.1, SHC1P1, RPL23AP26, GOLGA2P2Y, DPP3P1, HMGN2P47, HSPE1P16, TUBBP8, AC004129.7,
KRT18P46, SNX6P1, TIMM17BP1, RP3-401D24.1, RP11-430G17.1, KCNK13, ISCA2P1, HNRNPKP3, RIMS4, RPS17P8, PRPS1P1, DDB1, KRT34, SERBP1P2, CTB-162E12.1, KRT18P56, COX6A1P3, PCBP2P3, LCE6A, RP11-309L24.6, LCE1A, KRT8P2, RP11-77G22.2, AC073135.2, AC105402.2,
BTF3P15, IGKV1OR2-1, TRIM39-RPP21, CTD-2593A12.4, USP22, RPL37P10, RPS12P24, CTD-2213F21.1, RP11-1100L3.4, ROBO2, RPS2P28, RPL9P31, ACTG1P4, RP11-1379J22.7, KRTAP2-2, PCDHB5, ARHGAP42P2, RPSAP7, CTD-2583A14.9, GALNT16, FAM90A26, ZYG11AP1, COPS5P1, DENND2A, RP11-322E11.1,
GRXCR1, CTD-2611O12.6, ARL5B, RBBP4P5, MYL6P3, RP11-707E21.1, CCR8, ISX, RP11-397G5.2, EEF1G, HNRNPA3P3, RAD1P2, ESYT1, OSTF1P1, RPSA, BOD1L2, DDC, KRTAP4-9, TAS1R2, RP11-106J23.1, HNRNPA1P65, RP1-140K8.3, CATSPERZ, RTN3P1, TLCD4,
PPP6R2P1, IPO5P1, CYCSP20, EIF5AP4, CTD-2545G14.7, PPIAP27, ACTN4P2, AMACR, RP11-622O11.5, PROKR1, NMRK2, AC005014.5, LCE2D, RPSAP47, RPL23AP14, RPL7AP71, TP53, SPHKAP, LAPTM4BP1, FAM181B, RP11-63P12.2, RP11-144C15.1, YWHAZP8, GATA4, LLGL1,
SSXP10, ITIH1, HACD3, KDM6A, RP11-12M9.3, PTPRT, RP11-589F5.4, SORD2P, OR7E33P, ELAPOR2, HMGN2P10, CDH2, INPP5F, LMX1B, NUTF2P7, DPP10, GCNT1, FIGNL2, BX842568.2, HHAT, RP11-16O13.1, RPSAP60, SLC18A1, BNIP3P9, GLDC,
LIN28A, HMGCR, OTX2, UGT3A1, RP11-101E3.5, HSPD1P14, PABPC4L, SLC46A1, PAX4, CSH1, RPSAP14, FZD5, RPL23AP71, CRISPLD1, ANKRD66, TMEM74, CAMK2D, LAMA1, PSPC1P2, RP5-1170D6.1, AC005722.4, PDYN, PCDHA10, GLRXP3, AC104131.1,
CECR2, TUBB2B, PHF5AP1, BMP15, FOXA1, MYL3, FBN3, PGAM1P10, ZBTB39, AC092664.1, KEL, CDH12, FXR2, CTAGE9, RP11-415I12.2, LRRN4, PRDX2P2, RPSAP76, HUNK, NUDT4, RAD23B, DEFB132, RP11-757H14.2, CTD-3214H19.4, KLB,
NPPB, ELP3, GCNT1P2, ADORA2A, HIC2, ZNF48, EEF1B2P8, ATP5F1A, STRIP1, LMX1A, TVP23C-CDRT4, TAAR8, CDH6, CSRP2, PCDH10, PTCHD4, KRT8P29, BUB3P1, RPL30P1, NIPSNAP1, RP11-259P6.3, COL6A5, MYH10, PDZK1, TP53INP1,
FREM2, PRKAB2, XRCC6P5, AC009022.1, SERPINF2, AKR1B1P2, RP11-162P23.2, PRH2, RPSAP67, NPY5R, CHRNB1, DPY19L3, RP11-73M18.2, FEM1AP3, LHFPL1, CNTN4, BRF2, SIRPAP1, GTF2IP4, ARID3A, LRRC3B, RPL32P28, TGIF2-RAB5IF, RP11-42O15.2, LRIT2,
SP8, SNX19P3, HAPLN4, DSC2, RGS8, ELAC2, AMOT, TENT5B, CTD-2313D3.1, OTOS, NOP56P1, LRIG3, UROC1, SLC25A3, OR2E1P, TCP10L2, RPL7AP4, RPSAP37, RP11-346C16.4, NUAK1, SPANXN2, VPS33A, ABAT, RP11-317N8.4, RP3-403A15.1,
SLC7A3, CASK, USP46, CTNNA3, IGSF1, PTPN13, RP11-172C16.4, ZNF71, PDE11A, RPS9, TRPC4, HNRNPA1P21, LEPROTL1, SOX11, ADCK2, HNRNPA3P16, SLC26A3, SINHCAF, OTOGL, ECM1P2, DCAF12L2, TMEM132B, U40455.1, RP11-365D23.2, HNRNPA1P64

Transcription factor: TFDP3 (transcription factor Dp family member 3)
